MP:0004859 abnormal synaptic plasticity
Mus musculus, Enrichr library MGI Mammalian Phenotype 2017

Set type: genes associated with a phenotype

Genes (19):
- C3 (complement component 3)
- Gabbr2 (gamma-aminobutyric acid type B receptor subunit 2)
- Snap91 (synaptosomal-associated protein 91)
- Esr2 (estrogen receptor 2 (beta))
- Camk2a (calcium/calmodulin-dependent protein kinase II alpha)
- Uchl1 (ubiquitin carboxy-terminal hydrolase L1)
- Drd1 (dopamine receptor D1)
- Dlg4 (discs large MAGUK scaffold protein 4)
- Foxp2 (forkhead box P2)
- Akap5 (A kinase anchor protein 5)
- Rgs14 (regulator of G-protein signaling 14)
- Camk2b (calcium/calmodulin-dependent protein kinase II, beta)
- Bdnf (brain derived neurotrophic factor)
- Btbd9 (BTB domain containing 9)
- Cnr1 (cannabinoid receptor 1)
- Prrt2 (proline-rich transmembrane protein 2)
- Arhgef9 (CDC42 guanine nucleotide exchange factor 9)
- Pcp4 (Purkinje cell protein 4)
- Nrp2 (neuropilin 2)
